Organism: Mus musculus
Source: singleCellBase
Tissue: Heart

Markers, PMID 31201182 (1):
- Shox2 (SHOX homeobox 2)

Cell type: Cm-ra, Heart
Papers: A cellular atlas of Pitx2- dependent cardiac development
